BL1754 (MED23)
Homo sapiens, Harmonizome dataset NURSA Protein Complexes

Set type: protein complex
Association: protein-protein complex associations by identification of protein in complex recovered using IP-MS
Measurement: protein complex by immuno-precipitation followed by mass spectrometry

Genes (91):
ACAT2, ACTB, ACTC1, AIMP1, AIMP2, ANAPC1, ANAPC7, ANXA2, ARHGEF6, ARHGEF7, BICRA, BRD4, BUB1B, BUB3, C4B, CCAR2, CDC23, CDC27, CKAP5, CLASP1, CNOT1, CNOT3, CRYZ, DCD, DDX5,
EPRS1, FLYWCH2, GIT1, GIT2, GPN1, GPN3, H2AC8, H2BC10, HDAC1, HNRNPA1, HNRNPC, HNRNPU, HSP90AA1, HSPA1B, HSPA5, HSPA8, HSPB1, HSPD1, IARS1, KIF23, LMNA, MARS1, MATR3, MED23, MED31,
MTA2, MTHFD1, NDRG1, NSD3, NUMA1, NUP107, NUP35, PABPC1, PAK1, PAK2, PARP1, PCBP1, PCBP2, PLOD2, PROSER1, PUM1, RARS1, RAVER1, RFC3, RIF1, RPL11, RPS3A, SCAF4, SEPTIN2, SMARCC2,
SNX29, SRP14, TRIP13, TUBA1B, TUBA3E, TUBA4A, TUBB, TUBB4B, U2AF1, VIM, WDR5, XPO1, XRCC6, ZMYND8, ZNF532, ZNF687
